regulation of filopodium assembly
Rattus norvegicus, Gene Ontology annotations

Any process that modulates the frequency, rate or extent of the assembly of a filopodium, a thin, stiff protrusion extended by the leading edge of a motile cell such as a crawling fibroblast or amoeba, or an axonal growth cone.

Identifier: GO:0051489
Synonyms: regulation of filopodia biosynthesis; regulation of filopodia formation; regulation of filopodium formation
Parent terms: is a regulation of plasma membrane bounded cell projection assembly
Regulates: regulates filopodium assembly
Child terms with annotated genes: negative regulation of filopodium assembly (4); positive regulation of filopodium assembly (34)
Aspect: biological process
Evidence codes: IBA biological aspect of ancestor; IEA electronic annotation; IMP mutant phenotype; ISO sequence orthology; ISS sequence or structural similarity

Genes annotated directly (15):
- Abitram (actin binding transcription modulator): involved in, IBA; IEA; ISO
- Cdc42 (cell division cycle 42): involved in, ISS; IBA; ISO
- Cln3 (CLN3 lysosomal/endosomal transmembrane protein, battenin): acts upstream of or within, ISO
- Daam2 (dishevelled associated activator of morphogenesis 2): involved in, ISO
- Dbn1 (drebrin 1): involved in, IMP PMID:12878700
- Dnm3 (dynamin 3): involved in, IMP PMID:15741233
- Ephb2 (Eph receptor B2): involved in, IMP PMID:21364901
- Fmr1 (fragile X messenger ribonucleoprotein 1): involved in, ISS; ISO
- Gpm6a (glycoprotein m6a): involved in, IBA
- Myo10 (myosin X): involved in, ISS; IBA; IEA; ISO
- Ppp1r9a (protein phosphatase 1, regulatory subunit 9A): involved in, IMP PMID:12052877
- Rab5a (RAB5A, member RAS oncogene family): involved in, ISO
- Rab5al1 (Rab5a, member RAS oncogene family-like 1): involved in, ISO
- Stau2 (staufen double-stranded RNA binding protein 2): involved in, IMP PMID:16418534
- Trpm2 (transient receptor potential cation channel, subfamily M, member 2): involved in, ISS; ISO

Genes annotated directly: involved in, IEA; ISO (4):
- Arf6 (ARF GTPase 6)
- Dmtn (dematin actin binding protein)
- Gap43 (growth associated protein 43)
- Rab17 (RAB17, member RAS oncogene family)

Further genes annotated to more specific terms (34):
Ripor2, Nrp1, Arap1, Nrxn1, Mien1, Myo3a, Neurl1, Prkcq, Rala, Nlgn1, Pik3r1, Rab3ip, Arpc2, Rac1, Actr3, Nsf, Zmynd8, Palm, Rhoq, Wasl, Ccl21, Myo3b, Prkcd, Arhgap44, Tenm2,
Plppr5, Dock11, Dpysl3, Srf, Tgfb3, Tgfbr1, Fnbp1l, Fscn1, Espn
